Organism: Mus musculus
Source: miEAA, GO Annotations indirect mature

microRNAs (19):
mmu-miR-362-3p, mmu-miR-669m-3p, mmu-miR-466n-3p, mmu-miR-466k, mmu-miR-297b-3p, mmu-miR-466a-3p, mmu-miR-467g, mmu-miR-669f-3p, mmu-miR-466e-3p, mmu-miR-466l-5p, mmu-miR-467f, mmu-miR-329-3p, mmu-miR-466d-3p, mmu-miR-466f-3p, mmu-miR-466i-5p, mmu-miR-122-5p, mmu-miR-466d-5p, mmu-miR-34b-5p, mmu-miR-466i-3p

microRNA set: regulation of hemoglobin biosynthetic process (GO:0046984)
